Transcription factor: SP6 (Sp6 transcription factor)
Species: Homo sapiens
Database: ChEA3 tissue library, cervix
Content: genes co-expressed with the factor in samples of this tissue

Co-expressed genes (300):
CEP170B, ALS2CL, GIPC1, PLEKHN1, AMN, DAB2IP, RYR1, RGS14, MICALL1, ANO9, GPSM3, LSR, ARHGEF5, CDCP1, SFN, B3GNT3, PLXNB3, SHB, MDFI, CBLC, ITGA3, CDC42BPG, GPR68, BAK1, PLXNA2,
GRK2, ZNF185, CAPN1, FOXN1, GPRIN2, LAMB3, CRYBG2, PXN, LAD1, DUSP7, BCL2L1, ITGB4, NECTIN1, ARHGAP23, KRT19, ITPKC, ARHGEF34P, CAPN13, DUOXA2, EPS8L1, HOXB1, ANKRD65, PRKD2, JUP, PLEKHG5,
SLC9A1, SIPA1L3, C2CD4D, ZDHHC5, NCEH1, PROM2, SDC1, TNFAIP2, DNAJC5, CD82, FXYD3, MYH14, HMGA1, RAPGEFL1, TINAGL1, BAIAP2L2, SCNN1A, PML, SPINT1, BOK, RPS6KA4, PRSS50, LRP10, SOWAHB, LASP1,
EFNB1, LRRC8A, ARHGAP40, PKP3, VANGL2, TACSTD2, DUOX2, PPP1R18, ZFP36L2, BCL9L, ENTPD6, SOX21, CH17-262H11.1, VASP, CTNND1, SPINT2, CAPN2, KLF16, AC011513.3, MUC4, RP11-706C16.13, CEACAM5, ST14, CLDN4, TBC1D2,
RIN3, FAT2, PEA15, GJB3, OR2I1, NIBAN2, DRAP1, CLIC1, MMP28, TMBIM1, SIGLEC1, GRHL3, ABHD2, KIAA1217, PTK2B, TPD52L2, MARK2, GNA15, LGALS7B, P2RY2, PIAS3, ZFHX3, SYT8, DSC3, PARP12,
SEMA7A, ADAM8, NHSL3, RUFY4, CLDN7, QSOX1, CASZ1, SEMA4B, INAVA, PEAR1, CNOT12, TAX1BP3, F11R, DTX2, AC069513.1, CYP4F11, MEX3D, FAM219A, TNS4, C1QC, IGSF9, RP11-402J7.2, DDR1, TMEM54, SACK1H,
RIPK4, IQCF2, DYSF, RTKN, RHOC, ZBTB7B, SERINC2, TNFRSF21, CHMP1A, S100A9, LMNB2, CLDN1, ZFAND3, AKT1, ETS1, NGB, TSPAN15, PRSS22, SSH3, TTC9, EHF, EPN3, CANT1, RAPGEF5, DUOXA1,
MAPK13, CCDC88C, CCND1, PPARD, CORO1B, H4C6, MGLL, IL4R, NDST1, DTX2P1, EPS8L2, TMEM79, CEACAM6, GRHL2, CALB2, EHD1, GNA11, SHROOM2, ARHGAP4, KRT5, IRF5, A4GALT, MKNK2, SHKBP1, H3C11,
H3C3, TMPRSS4, SEPTIN9, WDR1, IKZF2, LYPLA2, HS6ST1, VWA1, IKBKE, LBX1, PPP4R1, RAB11FIP5, MINK1, FKBP1A, TNC, PLCH2, EHD4, SDCBP2, PCDH1, RGMB, RNF19B, IFFO2, ACTN1, ZDHHC18, BLCAP,
VSIR, TAP2, SCAF1, VWA2, TMEM125, BRME1, DEF6, OAS3, UBA7, AC007325.2, EMP1, CDK2AP2, TOLLIP, PPDPF, ATP8B1, BICD2, MAP7D1, HELZ2, AC093162.5, TMEM278, R3HDM4, PPP6R1, TSPAN1, PHC2, NTF4,
UBE2Z, IGLV2-18, CENPB, COTL1, PTPRF, VPS37C, STK35, FUT3, CDCA4, PRRC2A, SLC2A9, STXBP2, TAGLN2, ARHGEF1, PDLIM4, IGHV2-26, PRKCQ, RAB25, FBRS, PPP1CA, E2F3P1, S100A16, KLHDC7B, SMTNL1, KPNA7,
CYP4Z2P, PYGB, RP11-343B22.2, CAVIN1, RAB35, NECTIN4, LLNLF-176F2.1, TRIM8, SMAD3, PRR12, PSMD2, SLC75A1, RP11-486B10.4, CAPG, ELMO3, SIX6, TP63, PLD2, AC005336.4, EPHA1, CGB7, TJP2, H2BC3, TNK2, PKP1
